Organism: Mus musculus
Source: Gene Ontology annotations
Aspect: molecular function
Evidence codes: IEA electronic annotation; ISO sequence orthology; ISS sequence or structural similarity

Genes annotated directly (3):
- Aldoa (aldolase A, fructose-bisphosphate): enables, ISO
- Slc2a5 (solute carrier family 2 (facilitated glucose transporter), member 5): enables, ISS; ISO
- Khk (ketohexokinase): enables, ISO

Genes annotated directly: enables, IEA; ISO (4):
- Aldob (aldolase B, fructose-bisphosphate)
- Clec4g (C-type lectin domain family 4, member g)
- Pfkl (phosphofructokinase, liver, B-type)
- Pfkm (phosphofructokinase, muscle)

GO term: fructose binding
Binding to the D- or L-enantiomer of fructose, the ketohexose arabino-hex-2-ulose.
Identifier: GO:0070061
Parent terms: is a monosaccharide binding
